Relations of Homo sapiens ARHGEF6 in curated interaction databases, through Pathway Commons

ARHGEF6 interacts with ABLIM1 (BioGRID) [PMID 32203420]; ADAM15 (IntAct/BioGRID/HPRD) [PMID 16374509]; ARAP3 (BioGRID) [PMID 17314030]; ARHGAP44 (IntAct/BioGRID) [PMID 32203420]; ARHGEF7 (BIND/IntAct/BioGRID/HPRD) [PMID 12499396, 15306850, 28514442, 32203420, 33961781, 35271311]; ARHGEF9 (IntAct/BioGRID) [PMID 32203420]; ARRB2 (IntAct/BioGRID) [PMID 17620599]; ATG16L1 (BioGRID) [PMID 30196744]; BMPR1B (BIND/HPRD) [PMID 15761153]; CAPNS1 (HPRD) [PMID 15611136]; CAPZB (BioGRID) [PMID 35271311]; CBFA2T3 (BioGRID) [PMID 32296183]; CBL (BioGRID) [PMID 26177020]; CCDC33 (BioGRID) [PMID 32296183]; CDC42 (BIND/IntAct/BioGRID/HPRD) [PMID 15306850, 15649357, 25241761, 31871319]; CDKN2A (IntAct/BioGRID) [PMID 32203420]; CIT (BioGRID) [PMID 31586073]; CSNK2A2 (BioGRID) [PMID 35271311]; DKC1 (BIND) [PMID 15649357]; EPHB2 (HPRD) [PMID 10523848]; FBXO28 (IntAct/BioGRID) [PMID 28514442, 32203420, 33961781]; GIT1 (IntAct/BioGRID/HPRD) [PMID 10428811, 10896954, 21900206, 28514442, 32203420, 33961781]; GIT2 (IntAct/BioGRID) [PMID 28514442, 32203420, 32296183, 33961781]; GOLGA2 (IntAct/BioGRID) [PMID 32296183]; GPRASP2 (IntAct/BioGRID) [PMID 21900206].
ARHGEF6 interacts with HBA1 (IntAct/BioGRID) [PMID 32203420]; HBA2 (IntAct/BioGRID) [PMID 32203420]; HBB (IntAct/BioGRID) [PMID 32203420]; HSF2BP (IntAct/BioGRID) [PMID 32296183]; ICAM1 (IntAct/BioGRID) [PMID 28514442, 33961781]; IKZF3 (IntAct) [PMID 32296183]; KIF23 (BioGRID) [PMID 31586073]; KRT27 (IntAct/BioGRID) [PMID 32296183]; LPXN (IntAct/BioGRID) [PMID 28514442, 33961781]; MAST1 (IntAct/BioGRID) [PMID 32707033]; MCM7 (IntAct) [PMID 23764002]; MDM2 (IntAct) [PMID 20195357]; MED4 (IntAct/BioGRID) [PMID 25281560, 33961781]; MRPL19 (BIND) [PMID 15649357]; NAA10 (IntAct) [PMID 21295525]; NCK1 (BioGRID) [PMID 33961781]; NCK2 (IntAct/BioGRID) [PMID 26186194, 28514442, 33961781]; NCKIPSD (IntAct/BioGRID) [PMID 28514442, 33961781]; NHERF2 (IntAct/BioGRID) [PMID 27173435, 33961781]; NT5DC3 (BioGRID) [PMID 33961781]; NUTM1 (BioGRID) [PMID 32296183]; P4HB (BioGRID) [PMID 32203420]; PABPN1 (BioGRID) [PMID 32203420]; PAK1 (IntAct/BioGRID/HPRD) [PMID 9659915, 11157752, 21900206, 23455922, 28514442, 31980649 and 3 more]; PAK2 (IntAct/BioGRID/HPRD) [PMID 16374509, 28514442, 32203420, 32296183, 33961781, 35271311].
ARHGEF6 interacts with PAK3 (HPRD) [PMID 9659915]; PARVB (BIND/HPRD) [PMID 12499396]; PDIA4 (IntAct/BioGRID) [PMID 32203420]; PFDN1 (BioGRID) [PMID 33961781]; PKLR (BioGRID) [PMID 12006652]; PNMA1 (IntAct/BioGRID) [PMID 32296183]; POU6F2 (IntAct/BioGRID) [PMID 32296183]; PPP1R9B (BioGRID) [PMID 32203420]; PRDX3 (BioGRID) [PMID 32203420]; PRDX5 (IntAct/BioGRID) [PMID 32203420]; PRKDC (BioGRID) [PMID 19918261]; PXN (IntAct/BioGRID) [PMID 31980649, 34079125]; RABGGTB (IntAct/BioGRID) [PMID 26186194, 28514442, 33961781]; RAC1 (BIND/BioGRID) [PMID 15306850, 15649357, 19961560, 31871319]; RAC2 (BioGRID) [PMID 31871319]; RAC3 (BioGRID) [PMID 31871319]; RANGAP1 (IntAct/BioGRID) [PMID 32203420]; RBM38 (BioGRID) [PMID 33961781]; RHOJ (BioGRID) [PMID 31871319]; RHOQ (BioGRID) [PMID 31871319]; RHOU (BioGRID) [PMID 31871319]; RHOV (BioGRID) [PMID 31871319]; RWDD2A (IntAct/BioGRID) [PMID 32296183]; SCRIB (IntAct/BioGRID) [PMID 26617989, 33961781]; SH2D1A (IntAct/DIP/HPRD) [PMID 16983070].
ARHGEF6 interacts with SH3GL3 (IntAct/BioGRID) [PMID 21900206]; SIRPA (BioGRID) [PMID 19299420]; SKP1 (IntAct/BioGRID) [PMID 27705803, 32203420, 33961781]; SLAIN2 (IntAct/BioGRID) [PMID 32203420]; SMAD1 (BIND/HPRD) [PMID 15761153]; SMAD2 (BIND/HPRD) [PMID 15761153]; SMAD3 (BIND/HPRD) [PMID 15761153]; SPG11 (IntAct); SSBP1 (BioGRID) [PMID 32203420]; SYNC (IntAct/BioGRID) [PMID 28514442, 33961781]; TAX1BP3 (BioGRID) [PMID 33961781]; TGFBR1 (BIND/BioGRID/HPRD) [PMID 15761153]; TGFBR2 (BIND/BioGRID/HPRD) [PMID 15761153]; TMEM108 (IntAct/BioGRID) [PMID 21900206]; TMEM154 (BioGRID) [PMID 33961781]; TP53BP2 (BioGRID) [PMID 32296183]; TRAF2 (IntAct/BioGRID) [PMID 32296183]; TRIM54 (IntAct/BioGRID) [PMID 32296183]; TRIM67 (BioGRID) [PMID 36215168]; USP7 (IntAct/BioGRID) [PMID 28514442, 32203420, 33961781]; VPS37C (IntAct/BioGRID) [PMID 32203420]; XRN2 (BioGRID) [PMID 32203420]; YWHAG (IntAct/BioGRID/HPRD) [PMID 15324660, 28514442, 33961781]; YWHAH (IntAct/BioGRID) [PMID 28514442, 33961781]; ZNF580 (IntAct/BioGRID) [PMID 21900206].
ARHGEF6 is in a complex with ILK (CORUM) [PMID 15897874]; PARVB (CORUM) [PMID 15897874].